Structure: organism (part 7 of 16)
Species: Drosophila melanogaster
Database: Alliance of Genome Resources curated wild-type expression
Description: An individual member of the species Drosophila melanogaster.
Identifier: FBbt:00000001
Parent terms: is a multicellular structure
Child terms with annotated genes: tagma (6524); embryo (4362); larva (4989); prepupa (2); pupa (51); adult (6896); organ system (7126); male organism (1748); female organism (1141); midline (4)
Further genes annotated only to more specific terms: 4496

Genes expressed here, continued:
- Ubx: (embryonic stage 8, in situ reporter) PMID:1979031; (embryonic stage 11, in situ reporter) PMID:1979031; 29 more
- CG7222: (embryonic stage 12, RNA in situ); (embryonic cycle 5, RNA in situ); 20 more
- Vav: (pharate adult stage P15, RT-PCR) PMID:10781813; (gastrula stage, RNA in situ) PMID:10781813; 134 more
- CG1116: (embryonic cycle 7, RNA in situ); (embryonic stage 4, RNA in situ); 14 more
- Vha16-1: (embryonic stage, western) PMID:11206329; (first instar larval stage, western) PMID:11206329
- vnd: (embryonic stage 5, in situ reporter) PMID:12464180; (pharate adult stage P12(i), northern) PMID:21422076; 44 more
- Atg7: (embryonic cycle 6, RNA in situ); (embryonic cycle 3, RNA in situ); 10 more
- TfIIFalpha: (embryonic cycle 5, RNA in situ); (embryonic stage 2, RNA in situ); 7 more
- Su(P): (embryonic stage 9, RNA in situ); (embryonic cycle 6, RNA in situ); 20 more
- Cka: (embryonic stage, western); (embryonic stage 11, RNA in situ); 22 more
- sqz: (embryonic cycle 7, RNA in situ); (embryonic cycle 5, RNA in situ); 7 more
- CG10904: (embryonic stage 5, RNA in situ); (embryonic cycle 8, RNA in situ); 20 more
- Tbcc: (embryonic stage 1, RNA in situ); (embryonic cycle 8, RNA in situ); 7 more
- CG12299: (embryonic stage 14, RNA in situ); (embryonic stage 15, RNA in situ); 20 more
- aus: (embryonic cycle 7, RNA in situ); (embryonic cycle 4, RNA in situ); 7 more
- Dark: (embryonic stage 16, RNA in situ); (extended germ band stage, northern) PMID:10559939; 53 more
- Cyp318a1: (embryonic stage 15, RNA in situ); (embryonic cycle 6, RNA in situ); 20 more
- PlexB: (embryonic cycle 7, RNA in situ) PMID:9875845; (embryonic cycle 8, RNA in situ) PMID:9875845; 12 more
- CG6254: (embryonic stage 13, RNA in situ); (embryonic stage 1, RNA in situ); 20 more
- Alr (Augmenter of liver regeneration): (embryonic stage 3, RNA in situ); (embryonic cycle 7, RNA in situ); 7 more
- Lcp3: (wandering third instar larval stage, northern) PMID:6168386
- CG4022: (embryonic stage 6, RNA in situ); (embryonic stage 12, RNA in situ); 20 more
- CG7536: (embryonic cycle 5, RNA in situ); (embryonic stage 5, RNA in situ); 10 more
- Ote: (embryonic stage 4, RNA in situ); (embryonic stage 2, RNA in situ); 16 more
- Ddc: (embryonic cycle 9, northern) PMID:3917412; (embryonic stage 5, northern) PMID:3917412; 5 more
- Acox57D-p: (embryonic stage 5, RNA in situ); (embryonic stage 3, RNA in situ); 12 more
- CG9436: (embryonic cycle 7, RNA in situ); (embryonic stage 2, RNA in situ); 7 more
- tsu: (embryonic stage 12, RNA in situ); (embryonic cycle 7, RNA in situ); 16 more
- CG12171: (embryonic cycle 3, RNA in situ); (embryonic cycle 7, RNA in situ); 10 more
- CG2656: (embryonic stage 2, RNA in situ); (embryonic stage 10, RNA in situ); 16 more
- CG4456: (prepupal stage P2, northern) PMID:2454316; (prepupal stage P1, northern) PMID:2454316; 2 more
- ema: (embryonic cycle 3, RNA in situ); (embryonic stage 14, RNA in situ); 20 more
- CG42374: (embryonic stage 9, RNA in situ); (embryonic cycle 6, RNA in situ); 20 more
- ATP6AP2: (embryonic stage 6, RNA in situ); (embryonic stage 14, RNA in situ); 20 more
- Socs36E: (extended germ band stage, northern) PMID:12101419; (embryonic stage 15, northern) PMID:12101419; 33 more
- CG32625: (embryonic cycle 3, RNA in situ); (embryonic stage 6, RNA in situ); 20 more
- Galphaq: (embryonic stage 2, RNA in situ); (embryonic stage 4, RNA in situ); 26 more
- Cisd2: (embryonic stage 10, RNA in situ); (embryonic stage 7, RNA in situ); 20 more
- Sgs3: (third instar larval stage, RT-PCR) PMID:18725942; (pupal stage, RT-PCR) PMID:18725942
- Atf-2: (embryonic stage 10, RNA in situ); (embryonic cycle 5, RNA in situ); 20 more
- bwa: (embryonic stage 4, RNA in situ); (embryonic stage 5, RNA in situ); 11 more
- Rab27: (embryonic cycle 8, RNA in situ); (embryonic stage 3, RNA in situ); 7 more
- CG7483: (embryonic stage 3, RNA in situ); (embryonic stage 14, RNA in situ); 20 more
- CG5828: (embryonic cycle 4, RNA in situ); (embryonic stage 3, RNA in situ); 7 more
- CG11583 (uncharacterized protein): (embryonic stage 5, RNA in situ); (embryonic cycle 4, RNA in situ); 10 more
- CG11417: (embryonic cycle 7, RNA in situ); (embryonic stage 4, RNA in situ); 10 more
- CG2938: (embryonic stage 2, RNA in situ); (embryonic stage 3, RNA in situ); 10 more
- Loxl2: (adult stage, northern) PMID:12686136
- trn: (embryonic stage 5, northern) PMID:8253267
- SNF4Agamma: (embryonic stage 4, RNA in situ); (embryonic stage 7, RNA in situ); 20 more
- Sec63: (embryonic stage 1, RNA in situ); (embryonic stage 14, RNA in situ); 16 more
- Tsp42Ee: (embryonic cycle 5, RNA in situ); (embryonic cycle 6, RNA in situ); 14 more
- CG14204: (embryonic stage 6, transcript expression) PMID:28860209
- CG14715: (embryonic cycle 8, RNA in situ); (embryonic stage 4, RNA in situ); 10 more
- l(1)sc: (embryonic stage, RNA in situ) PMID:1709404; (blastoderm stage, RNA in situ) PMID:3607875
- kraken: (embryonic stage 3, RNA in situ); (embryonic stage 7, RNA in situ); 13 more
- CG11191: (embryonic cycle 5, RNA in situ); (embryonic cycle 8, RNA in situ); 7 more
- CG4281: (embryonic stage 2, RNA in situ); (embryonic stage 5, RNA in situ); 20 more
- Hel89B: (embryonic stage 2, RNA in situ); (early extended germ band stage, immunohistochemistry) PMID:8774890; 20 more
- CG12659: (embryonic stage 2, RNA in situ); (embryonic stage 11, RNA in situ); 16 more
- IntS12: (embryonic cycle 4, RNA in situ); (embryonic cycle 3, RNA in situ); 7 more
- AspRS: (embryonic stage 9, RNA in situ); (embryonic stage 11, RNA in situ); 21 more
- nesd: (embryonic stage 7, RNA in situ); (embryonic cycle 3, RNA in situ); 14 more
- CG5162: (embryonic stage 3, RNA in situ); (embryonic cycle 4, RNA in situ); 7 more
- tor: (cleavage stage, RNA in situ) PMID:2927509; (embryonic stage 3, RNA in situ); 31 more
- Cat: (embryonic cycle 4, RNA in situ); (embryonic cycle 9, immunohistochemistry) PMID:15101064; 28 more
- CG3224 (uncharacterized protein): (embryonic stage 8, RNA in situ); (embryonic cycle 8, RNA in situ); 14 more
- pr: (embryonic cycle 6, RNA in situ); (embryonic stage 16, RNA in situ); 21 more
- CG1233: (embryonic cycle 5, RNA in situ); (embryonic stage 13, RNA in situ); 20 more
- nSMase: (embryonic stage 6, RNA in situ); (embryonic stage 9, RNA in situ); 18 more
- wash (washout): (embryonic stage 1, RNA in situ); (embryonic cycle 7, RNA in situ); 7 more
- CalpA: (embryonic stage 5, RNA in situ); (embryonic stage 2, immunohistochemistry) PMID:7929201; 16 more
- Mt2: (embryonic cycle 7, in situ reporter) PMID:18183295; (third instar larval stage L1, western) PMID:18183295; 152 more
- EloC: (embryonic stage 13, RNA in situ); (embryonic stage 8, RNA in situ); 20 more
- nec: (pharate adult stage P9, RT-PCR) PMID:19557185; (pharate adult stage P14, RT-PCR) PMID:19557185; 29 more
- Prp6: (embryonic cycle 4, RNA in situ); (embryonic cycle 6, RNA in situ); 7 more
- Phf7: (embryonic cycle 6, RNA in situ); (embryonic cycle 5, RNA in situ); 7 more
- Sema5c: (embryonic stage 8, RNA in situ) PMID:11458392; (embryonic stage 6, RNA in situ); 10 more
- CG3500: (embryonic stage 2, RNA in situ); (embryonic stage 3, RNA in situ); 7 more
- Prp18 (Prp18): (embryonic cycle 6, RNA in situ); (embryonic cycle 3, RNA in situ); 7 more
- CG8320: (embryonic stage 15, RNA in situ); (embryonic stage 12, RNA in situ); 13 more
- CG33111: (embryonic cycle 4, RNA in situ); (embryonic stage 13, RNA in situ); 20 more
- Rad9: (embryonic cycle 3, RNA in situ); (embryonic cycle 6, RNA in situ); 7 more
- tal-AA: (embryonic stage 4, RNA in situ); (embryonic stage 5, RNA in situ); 1 more
- CG10628: (embryonic cycle 7, RNA in situ); (embryonic cycle 8, RNA in situ); 14 more
- CG32488: (third instar larval stage, RT-PCR) PMID:19168029
- tral: (embryonic cycle 6, RNA in situ); (embryonic stage 6, RNA in situ); 20 more
- lute: (embryonic stage 5, RNA in situ); (embryonic cycle 7, RNA in situ); 20 more
- CG9705: (embryonic stage 9, RNA in situ); (embryonic stage 8, RNA in situ); 14 more
- PpD6: (adult stage, RT-PCR) PMID:20632030; (P-stage, RT-PCR) PMID:20632030
- Trxr1: (embryonic stage 2, RNA in situ); (embryonic stage 3, RNA in situ); 10 more
- REG (Proteasome regulator gamma): (embryonic stage 12, RNA in situ); (embryonic stage 15, RNA in situ); 40 more
- Syx17: (embryonic stage 4, RNA in situ); (embryonic stage 2, RNA in situ); 20 more
- LSm-4: (embryonic stage 15, RNA in situ); (embryonic stage 3, RNA in situ); 20 more
- Pfrx (6-phosphofructo-2-kinase): (embryonic stage 2, RNA in situ); (embryonic cycle 5, RNA in situ); 7 more
- polo: (embryonic stage 4, RNA in situ) PMID:1660828
- shu: (embryonic cycle 7, RNA in situ) PMID:10978289; (embryonic cycle 5, RNA in situ) PMID:10978289; 21 more
- RpS3A (Ribosomal protein S3A): (embryonic stage 5, northern) PMID:9742251; (embryonic stage 12, RNA in situ); 37 more
- Hsf: (embryonic stage 15, RNA in situ); (embryonic stage 7, RNA in situ); 20 more
- TkR86C: (embryonic stage 17, western) PMID:19022310; (embryonic stage 16, western) PMID:19022310; 1 more
- Alh: (embryonic cycle 7, RNA in situ); (embryonic stage 17(iii), northern) PMID:11266362; 46 more
- Kpc1: (embryonic cycle 5, RNA in situ); (embryonic cycle 4, RNA in situ); 7 more
- Reg-17: (embryonic stage 17, northern) PMID:8749395
- CG1677: (embryonic stage 11, RNA in situ); (embryonic stage 12, RNA in situ); 16 more
- gammaTub37C: (embryonic stage 3, RNA in situ); (embryonic cycle 8, RNA in situ); 10 more
- muskelin: (embryonic stage 1, RNA in situ); (embryonic stage 5, RNA in situ); 10 more
- nop5 (nop5): (embryonic stage 10, RNA in situ); (embryonic stage 3, RNA in situ); 16 more
- Xbp1: (embryonic stage 7, RNA in situ); (embryonic stage 4, RNA in situ); 21 more
- Ppa: (embryonic stage 7, RNA in situ); (embryonic stage 8, RNA in situ); 23 more
- eEF5: (embryonic stage 5, RNA in situ); (embryonic cycle 8, RNA in situ); 20 more
- CG7369: (embryonic stage 11, RNA in situ); (embryonic stage 4, RNA in situ); 16 more
- CG15478: (embryonic stage 2, RNA in situ); (embryonic cycle 5, RNA in situ); 16 more
- dom: (P-stage, northern) PMID:11262242; (blastoderm stage, western) PMID:11262242; 29 more
- mRpS11 (mitochondrial ribosomal protein S11): (embryonic cycle 6, RNA in situ); (embryonic stage 14, RNA in situ); 20 more
- CG7519 (uncharacterized protein): (embryonic cycle 4, RNA in situ); (embryonic stage 7, RNA in situ); 14 more
- ash1: (embryonic cycle 7, RNA in situ); (embryonic stage 15, RNA in situ); 21 more
- CG15390: (embryonic stage 1, RNA in situ); (embryonic stage 2, RNA in situ); 7 more
- Cdc6 (Cell division cycle 6): (embryonic stage 9, RNA in situ); (embryonic cycle 7, RNA in situ); 14 more
- Adgf-D: (embryonic cycle 4, RNA in situ); (embryonic cycle 8, RNA in situ); 10 more
- Ube3a: (embryonic stage 4, RNA in situ); (embryonic stage 5, RNA in situ); 12 more
- elgi: (embryonic stage 4, RNA in situ); (embryonic stage 6, RNA in situ); 10 more
- CG1774: (embryonic cycle 5, RNA in situ); (embryonic stage 1, RNA in situ); 7 more
- hep: (embryonic cycle 4, RNA in situ); (embryonic stage 13, RNA in situ); 21 more
- NitFhit: (embryonic cycle 8, RNA in situ); (embryonic stage 8, RNA in situ); 21 more
- Ggamma1: (embryonic stage 7, RNA in situ); (embryonic stage 3, RNA in situ); 26 more
- Sry-beta: (embryonic cycle 3, RNA in situ); (embryonic cycle 4, RNA in situ); 31 more
- Ogdh: (embryonic cycle 3, RNA in situ); (embryonic stage 3, RNA in situ); 12 more
- viaf: (embryonic stage 6, RNA in situ); (embryonic stage 4, RNA in situ); 1 more
- RnrS (Ribonucleoside diphosphate reductase small subunit): (embryonic stage 8, RNA in situ); (embryonic stage 1, RNA in situ); 14 more
- CG8939: (embryonic stage 9, RNA in situ); (embryonic stage 3, RNA in situ); 20 more
- TFAM: (embryonic stage 14, RNA in situ); (embryonic stage 12, RNA in situ); 20 more
- CG8180: (embryonic stage 5, RNA in situ); (embryonic cycle 4, RNA in situ); 10 more
- Pgk: (embryonic cycle 4, RNA in situ); (embryonic stage 3, RNA in situ); 7 more
- mRpL55 (mitochondrial ribosomal protein L55): (embryonic cycle 5, RNA in situ); (embryonic stage 2, RNA in situ); 7 more
- GlcAT-S (Glucuronyltransferase S): (embryonic cycle 8, RNA in situ); (embryonic cycle 4, RNA in situ); 10 more
- gwl: (embryonic stage 2, RNA in situ); (embryonic stage 11, RNA in situ); 17 more
- MTA1-like: (embryonic stage 2, RNA in situ); (embryonic cycle 8, RNA in situ); 20 more
- d4: (embryonic stage 1, RNA in situ); (embryonic stage 14, RNA in situ); 20 more
- Cog6: (embryonic cycle 6, RNA in situ); (embryonic stage 3, RNA in situ); 20 more
- CG10465: (embryonic stage 4, RNA in situ); (embryonic stage 10, RNA in situ); 16 more
- CG7156 (uncharacterized protein): (embryonic cycle 3, RNA in situ); (embryonic cycle 7, RNA in situ); 7 more
- GlcAT-I: (embryonic cycle 3, RNA in situ); (embryonic stage 10, RNA in situ); 12 more
- az2: (embryonic stage 15, RNA in situ); (embryonic stage 2, RNA in situ); 20 more
- CG7011: (embryonic stage 2, RNA in situ); (embryonic cycle 8, RNA in situ); 10 more
- smal: (embryonic stage 16, RNA in situ); (embryonic stage 7, RNA in situ); 8 more
- Myc: (embryonic cycle 5, RNA in situ); (embryonic cycle 4, RNA in situ); 9 more
- ems: (embryonic stage 14, in situ reporter) PMID:8094700; (embryonic stage 16, in situ reporter) PMID:8094700; 43 more
- psq: (embryonic stage 7, RNA in situ) PMID:8557044; (embryonic stage 6, RNA in situ) PMID:8557044; 24 more
- Mcm3: (embryonic stage 4, RNA in situ); (embryonic stage 6, RNA in situ); 12 more
- dlt: (embryonic stage 15, RNA in situ); (embryonic stage 9, RNA in situ); 20 more
- Dsor1: (embryonic cycle 7, RNA in situ); (embryonic cycle 6, RNA in situ); 10 more
- spartin: (embryonic stage 12, RNA in situ); (third instar larval stage, western) PMID:23439121; 17 more
- Slu7: (embryonic stage 10, RNA in situ); (embryonic stage 5, RNA in situ); 16 more
- brun (brunelleschi): (embryonic cycle 5, RNA in situ); (embryonic stage 1, RNA in situ); 7 more
- mRpS10: (embryonic stage 13, RNA in situ); (embryonic stage 6, RNA in situ); 20 more
- CG7407: (embryonic stage 3, RNA in situ); (embryonic stage 1, RNA in situ); 7 more
- VhaM9.7-c: (embryonic cycle 3, RNA in situ); (embryonic stage 4, RNA in situ); 10 more
- Apl (Apollo): (embryonic stage 9, RNA in situ); (embryonic stage 8, RNA in situ); 20 more
- MAPk-Ak2: (embryonic stage 2, northern) PMID:7590268; (embryonic stage 6, northern) PMID:7590268; 16 more
- CG4000: (embryonic stage 16, RNA in situ); (embryonic stage 14, RNA in situ); 20 more
- yemG4: (embryonic stage 1, dot blot) PMID:2439394; (embryonic stage 6, RNA in situ) PMID:1699639; 30 more
- Syx13: (embryonic cycle 3, RNA in situ); (embryonic stage 3, RNA in situ); 7 more
- Mettl14: (embryonic cycle 4, RNA in situ); (embryonic cycle 8, RNA in situ); 14 more
- CG18004: (embryonic stage 5, RNA in situ); (embryonic stage 7, RNA in situ); 14 more
- CG14561: (embryonic cycle 6, RNA in situ); (embryonic stage 2, RNA in situ); 14 more
- CG3061 (uncharacterized protein): (embryonic stage 8, RNA in situ); (embryonic stage 10, RNA in situ); 20 more
- scw: (embryonic stage 5, RNA in situ); (embryonic stage 6, RNA in situ); 1 more
- zetaTry: (embryonic stage 10, RNA in situ); (embryonic cycle 8, RNA in situ); 20 more
- Cdc2rk: (embryonic stage, northern) PMID:8188624
- CG9849: (embryonic stage 12, RNA in situ); (embryonic cycle 6, RNA in situ); 16 more
- CG33969: (embryonic cycle 3, RNA in situ); (embryonic cycle 7, RNA in situ); 10 more
- Der-2: (embryonic stage 4, RNA in situ); (embryonic stage 5, RNA in situ); 1 more
- barc (barricade): (embryonic stage 11, RNA in situ); (embryonic cycle 4, RNA in situ); 20 more
- eIF1: (embryonic stage 4, RNA in situ); (embryonic cycle 3, RNA in situ); 20 more
- Sf3b3: (embryonic stage 6, RNA in situ); (embryonic stage 2, RNA in situ); 20 more
- mir-133: (embryonic stage 16, northern) PMID:12919683; (embryonic stage 15, northern) PMID:12919683; 3 more
- tow: (adult stage, western) PMID:19285058; (embryonic stage, RNA in situ) PMID:19285058; 1 more
- GstD1: (embryonic stage 6, RNA in situ); (embryonic stage 3, RNA in situ); 10 more
- Dnz1 (DNZDHHC/NEW1 zinc finger protein 11): (embryonic stage 4, RNA in situ) PMID:18719403; (embryonic stage 1, RNA in situ); 25 more
- Npc2a (Niemann-Pick type C-2a): (embryonic stage, RNA in situ) PMID:17804599
- UQCR-C2: (embryonic stage 12, RNA in situ); (embryonic stage 13, RNA in situ); 20 more
- CtsL2: (embryonic stage 6, RNA in situ); (embryonic cycle 8, RNA in situ); 10 more
- beta4GalNAcTA: (embryonic stage 2, RNA in situ); (embryonic cycle 8, RNA in situ); 7 more
- PQBP1: (embryonic stage 16, RNA in situ); (embryonic stage 13, RNA in situ); 20 more
- Tim9b (Translocase of inner membrane 9b): (embryonic cycle 5, RNA in situ); (embryonic cycle 4, RNA in situ); 7 more
- ovo: (embryonic stage 1, northern) PMID:7935398; (embryonic stage 14, northern) PMID:7935398; 44 more
- Hacd2: (embryonic cycle 7, RNA in situ); (embryonic cycle 4, RNA in situ); 14 more
- sav: (embryonic cycle 7, RNA in situ); (embryonic cycle 6, RNA in situ); 7 more
- ATPsynF: (embryonic cycle 3, RNA in situ); (embryonic stage 4, RNA in situ); 14 more
- dbe: (embryonic cycle 4, RNA in situ); (embryonic cycle 9, RNA in situ) PMID:11359931; 51 more
- Tudor-SN: (embryonic stage 2, RNA in situ); (embryonic stage 12, RNA in situ); 21 more
- tum: (embryonic cycle 16, immunohistochemistry) PMID:12530961
- ctp: (embryonic stage 16, RNA in situ); (embryonic stage 4, RNA in situ); 26 more
- srl: (embryonic stage 9, RNA in situ); (embryonic stage 8, RNA in situ); 11 more
- Nup50: (embryonic cycle 5, RNA in situ); (embryonic stage 12, RNA in situ); 16 more
- ecd: (pharate adult stage P15, northern) PMID:15128659; (wandering third instar larval stage, northern) PMID:15128659; 77 more
- Zir: (embryonic stage 12, RNA in situ); (embryonic cycle 3, RNA in situ); 20 more
- TfIIFbeta: (embryonic stage 1, RNA in situ); (embryonic cycle 6, RNA in situ); 20 more
- SNCF: (embryonic stage 2, RNA in situ); (embryonic stage 5, RNA in situ); 10 more
- Prp3: (embryonic stage 1, northern) PMID:12442900; (embryonic stage 3, northern) PMID:12442900; 30 more
- CG3408: (embryonic cycle 5, RNA in situ); (embryonic stage 1, RNA in situ); 7 more
- Muc91C: (third instar larval stage, RT-PCR) PMID:18725942; (pupal stage, RT-PCR) PMID:18725942; 3 more
- Ufsp2: (embryonic stage 16, RNA in situ); (embryonic cycle 3, RNA in situ); 20 more
- Uev1A: (embryonic stage 8, RNA in situ); (embryonic stage 12, RNA in situ); 16 more
- simj (simjang): (embryonic stage 4, RNA in situ); (embryonic cycle 4, RNA in situ); 14 more
- CG14478: (embryonic cycle 4, RNA in situ); (embryonic cycle 3, RNA in situ); 20 more
- Smr: (embryonic stage 15, RNA in situ); (embryonic cycle 6, RNA in situ); 20 more
- REPTOR-BP: (embryonic stage 16, RNA in situ); (embryonic stage 13, RNA in situ); 2 more
- Drep2: (embryonic cycle 5, RNA in situ); (embryonic stage 4, RNA in situ); 10 more
- Jon25Bii: (embryonic cycle 3, RNA in situ); (embryonic cycle 6, RNA in situ); 10 more
- Elba2: (embryonic cycle 5, RNA in situ); (embryonic stage 2, RNA in situ); 7 more
- CG11456: (embryonic cycle 8, RNA in situ); (embryonic stage 3, RNA in situ); 10 more
- CG13667: (embryonic stage 8, RNA in situ); (embryonic cycle 7, RNA in situ); 20 more
- blot: (embryonic cycle 9, RNA in situ) PMID:10433833; (embryonic stage 2, RNA in situ) PMID:10433833; 10 more
- Nepl3: (embryonic stage 3, RNA in situ); (embryonic cycle 4, RNA in situ); 7 more
- CycB3: (embryonic stage 9, RNA in situ); (embryonic stage 2, RNA in situ); 17 more
- PAN3: (embryonic stage 3, RNA in situ); (embryonic stage 4, RNA in situ); 20 more
- TBC1D23: (embryonic stage 14, RNA in situ); (embryonic cycle 5, RNA in situ); 20 more
- CG17801: (embryonic cycle 6, RNA in situ); (embryonic cycle 8, RNA in situ); 10 more
- CG13151: (embryonic cycle 8, RNA in situ); (embryonic stage 2, RNA in situ); 10 more
- CG13126: (embryonic stage 3, RNA in situ); (embryonic cycle 3, RNA in situ); 10 more
- MsrA: (embryonic stage 1, RNA in situ); (embryonic cycle 7, RNA in situ); 7 more
- CG13850: (embryonic stage 10, RNA in situ); (embryonic stage 9, RNA in situ); 9 more
- CG5439: (embryonic stage 4, RNA in situ); (embryonic stage 11, RNA in situ); 20 more
- Psi (P-element somatic inhibitor): (embryonic stage 7, northern) PMID:7867926; (embryonic stage 9, RNA in situ); 20 more
- Sap30: (embryonic cycle 6, RNA in situ); (embryonic cycle 7, RNA in situ); 20 more
- mRpS9: (embryonic cycle 3, RNA in situ); (embryonic stage 3, RNA in situ); 20 more
- Alg9: (embryonic cycle 4, RNA in situ); (embryonic cycle 5, RNA in situ); 7 more
- mor: (embryonic stage 1, northern) PMID:9891050; (embryonic stage 4, RNA in situ); 43 more
- lgs: (embryonic stage 3, RNA in situ); (embryonic cycle 6, RNA in situ); 10 more
- CG9281: (embryonic stage 10, RNA in situ); (embryonic stage 6, RNA in situ); 16 more
- bocks: (prepupal stage P4, western) PMID:15035436; (pharate adult stage P15, western) PMID:15035436; 29 more
- Task6: (third instar larval stage, northern) PMID:17074048; (embryonic stage, northern) PMID:17074048; 3 more
- Cdc23: (embryonic stage 5, RNA in situ); (embryonic cycle 8, RNA in situ); 14 more
- CIA30: (embryonic stage 1, RNA in situ); (embryonic cycle 5, RNA in situ); 7 more
- SERCA (Sarco/endoplasmic reticulum Ca(2+)-ATPase): (embryonic stage 10, RNA in situ); (embryonic stage 3, RNA in situ); 20 more
- CG14767: (embryonic cycle 6, RNA in situ); (embryonic stage 12, RNA in situ); 20 more
- Drice: (embryonic stage 10, RNA in situ); (embryonic stage 7, RNA in situ); 16 more
- CG15147: (embryonic stage 2, RNA in situ); (embryonic cycle 6, RNA in situ); 7 more
- Ppn: (embryonic stage, northern) PMID:12666201; (adult stage, northern) PMID:12666201
- INPP5E: (embryonic cycle 5, RNA in situ); (embryonic stage 3, RNA in situ); 7 more
- CASK: (embryonic cycle 6, RNA in situ); (embryonic stage 14, RNA in situ); 20 more
- CG33932: (embryonic stage 13, RNA in situ); (embryonic cycle 5, RNA in situ); 14 more
- Urm1: (embryonic stage, western) PMID:26715182
- egr: (third instar larval stage L1, RT-PCR) PMID:12894227; (prepupal stage P3, RT-PCR) PMID:12894227; 54 more
- Kyat: (embryonic cycle 8, RNA in situ); (embryonic stage 5, RNA in situ); 10 more
- Trp1 (Translocation protein 1): (embryonic cycle 3, RNA in situ); (embryonic stage 16, RNA in situ); 18 more
- betaTub65B: (embryonic stage 2, RNA in situ); (embryonic cycle 5, RNA in situ); 7 more
- Atf6: (embryonic stage 9, RNA in situ); (embryonic stage 13, RNA in situ); 20 more
- CG17292: (embryonic cycle 7, RNA in situ); (embryonic cycle 6, RNA in situ); 10 more
- MED8: (embryonic cycle 3, RNA in situ); (embryonic stage 8, RNA in situ); 20 more
- Sec23: (embryonic stage 1, RNA in situ); (embryonic stage 5, RNA in situ); 20 more
- Ugt36E1: (embryonic cycle 4, RNA in situ); (embryonic stage 5, RNA in situ); 10 more
- EMC6: (embryonic stage 3, RNA in situ); (embryonic stage 4, RNA in situ); 14 more
- CG9921: (embryonic stage 4, RNA in situ); (embryonic stage 2, RNA in situ); 10 more
- dUTPase: (embryonic stage 3, RNA in situ); (embryonic cycle 8, RNA in situ); 14 more
- MCPH1: (embryonic stage 9, RNA in situ); (embryonic stage 4, RNA in situ); 57 more
- Nost: (embryonic cycle 8, RNA in situ); (embryonic cycle 5, RNA in situ); 7 more
- NaPi-III: (embryonic stage 3, RNA in situ); (embryonic stage 1, RNA in situ); 7 more
- CG5355: (embryonic stage 16, RNA in situ); (embryonic cycle 5, RNA in situ); 20 more
- Mitf: (embryonic cycle 3, RNA in situ); (embryonic stage 5, RNA in situ); 20 more
- trio: (embryonic cycle 9, RNA in situ) PMID:10798395; (embryonic cycle 8, RNA in situ) PMID:10798395; 20 more
- Cpsf5: (embryonic stage 11, RNA in situ); (embryonic stage 6, RNA in situ); 16 more
- sNPF: (adult stage, western) PMID:15385546; (pupal stage P5(i), western) PMID:15385546; 84 more
- Ccm3: (embryonic stage 15, RNA in situ); (embryonic cycle 8, RNA in situ); 20 more
- spo: (embryonic stage 5, RNA in situ); (embryonic stage 4, RNA in situ); 2 more
- wntD: (embryonic stage 5, RNA in situ) PMID:22791891
- mir-124: (first instar larval stage, northern) PMID:22347817; (prepupal stage P1, northern) PMID:22347817; 121 more
- Ilp2: (first instar larval stage, RT-PCR) PMID:20059956; (adult stage, RT-PCR) PMID:20059956; 3 more
- JTBR: (embryonic cycle 4, RNA in situ); (embryonic stage 1, RNA in situ); 7 more
- YL-1: (embryonic stage 14, RNA in situ); (embryonic stage 13, RNA in situ); 20 more
- Dg (Dystroglycan): (embryonic stage 15, RNA in situ); (embryonic stage 10, RNA in situ); 25 more
- CG34149 (uncharacterized protein): (embryonic stage 1, RNA in situ); (embryonic stage 4, RNA in situ); 12 more
- osa (osa): (embryonic stage 5, immunohistochemistry) PMID:9271118
- mRpL42: (embryonic stage 1, RNA in situ); (embryonic stage 6, RNA in situ); 10 more
- CG1309: (embryonic cycle 8, RNA in situ); (embryonic stage 11, RNA in situ); 20 more
- Syx6: (embryonic cycle 4, RNA in situ); (embryonic cycle 7, RNA in situ); 7 more
- hkb: (embryonic cycle 5, RNA in situ); (embryonic cycle 8, RNA in situ); 12 more
- mir-2a-1: (pharate adult stage P12(ii), northern) PMID:12919683; (pharate adult stage P9, northern) PMID:12919683; 41 more
- barr: (embryonic stage 5, immunohistochemistry) PMID:8978614; (embryonic stage 6, immunohistochemistry) PMID:8978614; 29 more
- CG5292: (embryonic stage 3, RNA in situ); (embryonic stage 2, RNA in situ); 7 more
- cad: (embryonic stage 5, RNA in situ) PMID:2433048; (embryonic stage 5, RNA in situ) PMID:16453641; 55 more
- glob1: (embryonic cycle 6, RNA in situ) PMID:12048208; (embryonic cycle 8, RNA in situ) PMID:12048208; 32 more
- Cyp309a2: (embryonic stage 2, RNA in situ) PMID:19289821; (embryonic stage 1, RNA in situ) PMID:19289821
- Alg2: (embryonic stage 7, RNA in situ); (embryonic stage 1, RNA in situ); 16 more
- CG15098: (embryonic cycle 5, RNA in situ); (embryonic cycle 3, RNA in situ); 10 more
- Gk1: (embryonic stage 5, RNA in situ); (embryonic stage 9, RNA in situ); 18 more
- mute (muscle wasted): (embryonic stage, immunohistochemistry) PMID:20647374
- mTerf5: (embryonic stage 16, RNA in situ); (embryonic cycle 4, RNA in situ); 20 more
- CG8569: (embryonic cycle 4, RNA in situ); (embryonic cycle 7, RNA in situ); 10 more
- tsl: (embryonic stage 4, immunohistochemistry) PMID:8107870
- CD98hc: (embryonic stage 12, RNA in situ); (embryonic stage 15, RNA in situ); 20 more
- Ythdf (YTH N6-methyladenosine RNA binding protein): (embryonic stage 11, RNA in situ); (embryonic stage 2, RNA in situ); 20 more
- Pfas (Phosphoribosylformylglycinamidine synthase): (embryonic cycle 4, RNA in situ); (embryonic stage 5, RNA in situ); 10 more
- Slip1: (embryonic stage 3, RNA in situ); (embryonic stage 9, RNA in situ); 20 more
- RpL27A: (embryonic stage 16, RNA in situ); (embryonic stage 4, RNA in situ); 23 more
- cic: (embryonic stage 15, RNA in situ); (embryonic cycle 6, RNA in situ); 30 more
- Ugt316A1: (embryonic cycle 8, RNA in situ); (embryonic cycle 5, RNA in situ); 10 more
- eEF2: (embryonic stage 6, RNA in situ); (embryonic cycle 3, RNA in situ); 20 more
- lmgB (lemming B): (embryonic cycle 8, RNA in situ); (embryonic stage 14, RNA in situ); 22 more
- Ccdc85: (embryonic stage 6, RNA in situ); (embryonic stage 5, RNA in situ); 1 more
- CG16953: (embryonic stage 12, RNA in situ); (embryonic cycle 6, RNA in situ); 12 more
- ox: (embryonic stage 10, RNA in situ) PMID:11102369; (embryonic stage 5, RNA in situ) PMID:11102369; 7 more
- Shaw: (dorsal closure stage, northern) PMID:2493160; (embryonic stage 12, northern) PMID:2493160; 5 more
- JMJD7: (embryonic cycle 6, RNA in situ); (embryonic stage 3, RNA in situ); 7 more
- Pitslre: (embryonic stage 3, RNA in situ); (embryonic cycle 7, RNA in situ); 21 more
- Taf13: (embryonic stage 1, RNA in situ); (embryonic stage 4, RNA in situ); 20 more
- CG10959: (embryonic stage 9, RNA in situ); (embryonic stage 5, RNA in situ); 20 more
- CG31550: (embryonic stage 16, RNA in situ); (embryonic cycle 7, RNA in situ); 20 more
- Nipsnap: (embryonic stage 3, RNA in situ); (embryonic cycle 3, RNA in situ); 7 more
- nmd: (embryonic stage 13, RNA in situ); (embryonic stage 6, RNA in situ); 20 more
- Uba1: (embryonic cycle 3, RNA in situ); (embryonic stage 2, RNA in situ); 14 more
- Fdx2: (embryonic cycle 4, RNA in situ); (embryonic stage 1, RNA in situ); 7 more
- Srpk79D: (embryonic stage 2, RNA in situ); (embryonic cycle 3, RNA in situ); 7 more
- CG6791: (embryonic stage 5, RNA in situ); (embryonic stage 1, RNA in situ); 12 more
- Cdk1: (embryonic cycle 6, RNA in situ); (gastrula stage, northern) PMID:2120045; 35 more
- CG12288: (embryonic cycle 6, RNA in situ); (embryonic cycle 7, RNA in situ); 10 more
- PIG-S: (embryonic cycle 6, RNA in situ); (embryonic cycle 8, RNA in situ); 7 more
- Sfmbt: (embryonic cycle 4, RNA in situ); (embryonic stage 2, RNA in situ); 16 more
- gt: (embryonic stage 5, RNA in situ) PMID:2504582; (embryonic cycle 6, RNA in situ); 29 more
- CG11089: (embryonic cycle 7, RNA in situ); (embryonic cycle 3, RNA in situ); 7 more
- sle: (embryonic stage 7, RNA in situ); (embryonic cycle 8, RNA in situ); 9 more
- mEFTs: (embryonic cycle 4, RNA in situ); (embryonic cycle 6, RNA in situ); 7 more
- CG2841: (embryonic cycle 7, RNA in situ); (embryonic stage 3, RNA in situ); 16 more
- spn-B: (embryonic stage 5, RNA in situ); (embryonic cycle 8, RNA in situ); 11 more
- CG32532: (embryonic stage 9, RNA in situ); (embryonic stage 10, RNA in situ); 20 more
- Hrs: (embryonic stage 5, RNA in situ); (embryonic cycle 6, RNA in situ); 20 more
- Skp2: (embryonic stage 13, RNA in situ); (embryonic stage 7, RNA in situ); 20 more
- eIF2beta: (embryonic stage 15, RNA in situ); (embryonic stage 6, RNA in situ); 20 more
- kuz: (embryonic stage, RNA in situ) PMID:9428413
- Dhdds: (embryonic cycle 3, RNA in situ); (embryonic stage 2, RNA in situ); 7 more
- GstE1: (embryonic stage, RNA in situ) PMID:10773456; (embryonic stage, northern) PMID:10773456
- Nup54: (embryonic cycle 5, RNA in situ); (embryonic stage 2, RNA in situ); 12 more
- Ice2: (embryonic cycle 7, RNA in situ); (embryonic cycle 5, RNA in situ); 7 more
- Pde11: (embryonic stage 4, RNA in situ); (embryonic stage 1, RNA in situ); 10 more
- CG13607: (embryonic stage 1, RNA in situ); (embryonic cycle 8, RNA in situ); 7 more
- jar: (embryonic cycle 11, immunohistochemistry) PMID:1429838
- CG32425: (embryonic cycle 4, RNA in situ); (embryonic stage 6, RNA in situ); 10 more
- Cap-D3: (embryonic stage 7, RNA in situ); (embryonic stage 12, RNA in situ); 20 more
- drpr: (embryonic cycle 5, RNA in situ); (embryonic stage 2, RNA in situ); 7 more
- Dap160: (embryonic stage 3, RNA in situ); (embryonic stage 1, RNA in situ); 20 more
- mars: (embryonic cycle 6, RNA in situ); (adult stage, western) PMID:15261830; 22 more
- Usf (Usf): (embryonic stage 13, RNA in situ); (embryonic stage 11, RNA in situ); 20 more
